GO term: ureidoglycolate hydrolase activity
Species: Candida parapsilosis CDC317
Database: Gene Ontology annotations
Description: Catalysis of the reaction: (S)-ureidoglycolate + H2O + 2 H+ = CO2 + glyoxylate + 2 NH4.
Identifier: GO:0004848
Synonyms: ureidoglycolate amidohydrolase activity
Parent terms: is a hydrolase activity, acting on carbon-nitrogen (but not peptide) bonds, in linear amides
Aspect: molecular function
Evidence codes: IEA electronic annotation

Genes annotated directly (1):
- CPAR2_401690 (ureidoglycolate hydrolase): enables, IEA
